# PMC7612574-cd-21-0177 Table S3 suppst3.docx-0-Top 100 Gene Upregulation In NPM1c Expressing AML2 Cells 1 RUNX3

Organism: Homo sapiens
Source: Enrichr library Rummagene transcription factors
Set type: gene sets mined from supplementary tables of open-access papers
Resource: https://rummagene.com/

Genes (94):
ACTN4 ADAM9 AGT AK4 AK4P3 ASPM ATF6 ATP2A3 BMP8A BMP8B BTG2 CAPN3 CD14 CD180 CD209 CD74 CDON CEBPB CENPE CENPF CHI3L1 CLEC5A CLIP1 CLSTN1 CSF2RB
CXCR2 CYBB CYP2S1 EGR1 EHD4 EIF4G1 EIF5B ENG FCER1G GLG1 GPAA1 GPR84 GRK6 HNRNPAB HYOU1 IFI30 IL17RA IL1B IL2RG ITGAX KCNE1 LAMC1 LGALS12 LRP5 MERTK
MKI67 MMP14 MNDA MPEG1 MRC2 MTREX MTSS1 MYBPH MYO6 NTSR1 P2RY2 PLCG2 PLTP PRAM1 PRKCA PRTN3 PYHIN1 RBBP6 RETN RGS16 RRBP1 SLC16A6 SLC2A5 SLC36A4 SLC37A2
SOX4 SPARC SRPRA SUCNR1 SUPT16H TAF5 TBX3 TGFB1 THBS1 TICRR TNF TNFRSF1B TOP1 TPR TREM1 TREML2 TRIM28 TRPM2 XYLT1

Study: PMC7612574
